# IRX6 (iroquois homeobox 6)

Organism: Homo sapiens
Source: ChEA3 tissue library, brain
Content: genes co-expressed with the factor in samples of this tissue

Co-expressed genes (300):
LL22NC03-22A12.9, TRAV13-1, OR10J1, KRT74, MTHFD2P5, MMP26, OR7E105P, TRMT112P3, RPS17P13, CYCSP35, RTP2, LINC02694, MTCYBP7, GEMIN2P2, RP11-134C1.1, DUX4L18, IFIT1B, CTD-2643K12.1, ZNF807P, PKDREJ, NKX2-2, MYH4, OR8B7P, OR7E21P, PSMD12P1,
LL0XNC01-39B3.1, SRD5A1P1, GEMIN2, RP11-351I24.3, CCDC190, LMO1, FCRLA, AURKA, AGAP13P, ZNF736P9Y, TMEM196, ADGRV1, CTR9, NT5C1A, AD000091.3, RP11-43P5.1, SMPD2, RP11-114H23.3, PCARE, PRKRIP1, RPS4XP17, RP11-175P19.2, RPL7P31, KRT8P3, APOBEC4,
PPP1R21, RP11-554D14.1, JCHAINP1, C20orf141, RP11-1212A22.4, ESR1, PPIAP29, PCDHB3, DMBX1, RP11-543B16.1, SDK1, OR10X1, PIK3C2G, RP11-477G18.2, CHST2, CATSPERT, AKAP10, SH2D6, SPATA31E3P, SLC71A2, RAD21, TFAP2B, GPX5, RP11-713C19.2, ABHD17AP9,
CSPG4P5, AC105339.1, DUXAP7, RP11-1277A3.2, OR4A16, RP11-166B14.1, RAB34, ZNF653, TULP1, HSPA8P11, KMT2D, KIRREL2, TRPV6, TXN2, PSG8, TOX2, ST8SIA2, EIF3KP1, RP11-193E15.4, RP11-22C11.1, RP11-1275J23.3, NBDY, PAPOLB, DSN1, MUC3A,
SRC, SLMAP, SAMD1, TUBB2B, KRT18P11, RP11-61F5.1, MTA3, TSN, RP11-778D9.4, MRPL55, RP11-350G24.2, DNAL4, UBBP3, MED28P3, DCX, DPYSL5, SCNN1D, KLHDC1, IL20RA, CAMSAP1, ZNF816, PCDHA2, NETO2, MAP3K9, AMOTL2,
RNF38, GMPR, CD24, ISY1, BEND3P1, FTLP17, RP11-111F16.2, EIF4A1P10, RP11-166B2.1, SPSB3, BDP1P, ASB15, RPS7P6, POU2F2, RPS11P5, ZSCAN10, VAV2, GAGE2E, GPC2, HOXA5, GID4, DICER1, EFNA2, PTPN13, RP11-69L16.5,
TYMP, P2RX3, PEG10, GSK3B, C1orf122, RP11-413E6.11, FEZF1, MRPS17P1, AC008264.4, PARP6, TUBB3, FCRL4, CSTA, ZFP92, SLC13A1, MTRNR2L7, RFESD, DDAH2, AGER, NBPF13P, RP11-775J23.2, FAM229A, PROCA1, TTYH3, TYMS,
EME2, SRARP, RFX2, ZBTB12, MAP6, SHC1P2, IRX1, GTF2E2, RPL32P33, RAC1P4, SEMA6C, PLPPR3, BCL9, MMP15, MRPL49P1, CARD6, C1orf174, C1QL4, RP11-145E5.5, TJP2, MNT, INA, PLA2G3, VANGL2, IRX2,
AC234582.2, RNF103-CHMP3, ZNF783, FAM161A, NCAM1, CTA-268H5.9, NR2F2, MSNP1, CTU1, AC002069.5, RP11-124G5.1, CALHM2, SLC6A20, MARCKSL1, CCDC154, WNT7B, KARS1P2, FOXP4, NDUFA11, RP11-100N21.1, AP5Z1, RP11-551L14.4, DBN1, IL6STP1, RP11-290L7.3,
DPYSL3, POLR3GP1, TBC1D16, HDC, RCC2P6, BARX2, RASGEF1C, MEX3A, TTC28, CELF3, SBK1, CCDC177, NHP2P1, ATAD2B, CRMP1, EIF4G1, CFAP206, FAR2P1, OR4A11P, HSD17B1P1, SF3A2, ALX1, PLXNA1, KIF26A, PA2G4P2,
CES3, CHMP1A, EBF1, VN1R1, FMO5, ANGPTL6, GPR173, MROH7-TTC4, AHR, NDUFA1, NKX1-1, ANKRD11, CNTFR, FSCN1, RPS26P3, NR2F1, EPHA7, CSNK1E, BACH2, DEK, EIF5P1, TGS1, SNN, OBSL1, RYBP,
GDAP1L1, STX3, ABCC6, SIAH2, GRIN2D, IGLON5, TMEM132A, RPL5P24, MAGED1, IL9R, FJX1, PSMB9, SCNN1G, DPYSL4, ADORA2A, ST13P19, CAND1, CPLANE2, UBA52P7, TLX3, RP11-365D23.2, GPR45, PCGF3, HOXC6, RP4-612B18.3
